Organism: Mus musculus
Source: Enrichr library MGI Mammalian Phenotype Level 4 2024
Set type: genes associated with a phenotype
Resource: http://www.informatics.jax.org/

Genes (11):
Ar CGB1 Egr1 Kiss1r Lhcgr Lhx3 Ncoa1 Rln1 Srd5a2 Star Trim9

Gene set: Small Prostate Gland MP:0002774
